# Constitutive Signaling By Aberrant PI3K In Cancer R-HSA-2219530

Organism: Homo sapiens
Source: Enrichr library Reactome 2022
Set type: genes taking part in a curated pathway
Resource: https://reactome.org/download-data

Genes (78):
RNMT, CD19, KITLG, PIK3CB, LCK, FGFR2, IRS2, KL, FGF10, EGF, NRG1, ESR2, EGFR, FLT3LG, ICOS, ERBB2, FGF16, FGF20, VAV1, FGF13, FGF22, FGF7, CD86, PIK3R2, GRB2,
RHOG, FGF9, FGFR4, SRC, PIK3AP1, BTC, EREG, NRG2, FGF3, CLSTN1, HBEGF, PDGFB, FGF18, ERBB4, CD80, PDGFRB, TRAT1, PDGFRA, AREG, FLT3, PIGU, FGF8, CD28, FGF19, GAB2,
FGFR3, ESR1, NRG4, FGF1, FGF6, FGFR1, IRS1, SOS1, RAC2, NRG3, PIK3R1, RNASE1, STRN, EPGN, FRS2, PTPN11, FGF17, FYN, PIK3CA, FGF5, ERBB3, FGF4, KLB, PDGFA, TGFA,
KIT, FGF23, PIK3R3
